Organism: Homo sapiens
Source: miEAA, miRBase Pubmed precursor

microRNAs (1):
hsa-mir-23a

microRNA set: 12808467
